Organism: Homo sapiens
Source: Harmonizome dataset CCLE Cell Line Gene Mutation Profiles
Set type: cell line
Association: gene-cell line associations by mutation of gene in cell line
Measurement: gene mutation by hybrid capture sequencing

Genes (110):
AAK1 ABI1 ABL2 ACOXL ADAM28 ADAMTSL3 ADGRG4 AIFM3 AKAP12 AKAP9 ALS2 ASTN1 AURKC BCKDK CACNB2 CASP7 CDK18 CEP43 CHD8 CLTCL1 CNTRL CSF3R CSMD3 CTTN CXCL12
CYCS CYP1B1 DBF4 DDR2 DOCK3 DYRK1A EDN1 EPHA6 ETV1 FANCD2 FLI1 FN1 GRIA3 GUCY2C HEPH HERC2 HIF1A HNF1A ILK ITPR2 KLK7 KMT2C KNL1 LATS1 LATS2
MAF MAML3 MAP3K1 MAP3K14 MAP3K4 MAST4 MCM4 MMP20 MYH9 MYLK NAV3 NCAM1 NEXMIF NFIA NLRP3 NOTCH4 NPM1 NPR1 NPRL2 NR1H2 NR3C1 PATZ1 PAX3 PCDH15 PCM1
PDE4DIP PDGFA PGR PIK3C2G PIK3R1 PIK3R4 PKN1 PPP3R2 PRAG1 PRKCI PRKDC RAPGEF2 RBL2 RBPJ RECQL4 ROS1 SACS SMG1 SPEN SS18L1 STK25 STK31 TCERG1L TET1 TLK1
TMEM123 TP53 TP63 TRIM33 TRPS1 TTN VEGFC VRK3 XPA ZNF521

Gene set: LC1SQSF
A immortal human cell line cell that has the characteristics: Lung Cancer-1/squamous, serum-free cultured (Cell Line Ontology, CLO_0050066)
